Organism: Mus musculus
Source: Alliance of Genome Resources disease annotations
Evidence codes: IEA electronic annotation

Associated genes (1):
- Hras (Hras proto-oncogene, GTPase): implicated via orthology, IEA based on HRAS (Hsa)

Further genes annotated to more specific terms (55):
- Anxa1 (annexin A1)
- Ccl20 (C-C motif chemokine ligand 20)
- Cdkn1a (cyclin dependent kinase inhibitor 1A)
- Cib1 (calcium and integrin binding 1)
- Ctla4 (cytotoxic T-lymphocyte-associated protein 4)
- Ctnnb1 (catenin beta 1)
- Cxcr4 (C-X-C motif chemokine receptor 4)
- Fhit (fragile histidine triad gene)
- Foxp3 (forkhead box P3)
- Ifna1 (interferon alpha 1)
- Ifna11 (interferon alpha 11)
- Ifna12 (interferon alpha 12)
- Ifna13 (interferon alpha 13)
- Ifna14 (interferon alpha 14)
- Ifna15 (interferon alpha 15)
- Ifna16 (interferon alpha 16)
- Ifna2 (interferon alpha 2)
- Ifna4 (interferon alpha 4)
- Ifna5 (interferon alpha 5)
- Ifna6 (interferon alpha 6)
- Ifna7 (interferon alpha 7)
- Ifna9 (interferon alpha 9)
- Ifnab (interferon alpha B)
- Il10 (interleukin 10)
- Il12b (interleukin 12b)
- Il2 (interleukin 2)
- Il21 (interleukin 21)
- Il4 (interleukin 4)
- Il6 (interleukin 6)
- Il7 (interleukin 7)
- Klrk1 (killer cell lectin-like receptor subfamily K, member 1)
- Mlh1 (mutL homolog 1)
- Msh2 (mutS homolog 2)
- Myd88 (myeloid differentiation primary response gene 88)
- Naga (N-acetyl galactosaminidase, alpha)
- Ncr1 (natural cytotoxicity triggering receptor 1)
- Pdcd1 (programmed cell death 1)
- Pik3ca (phosphatidylinositol-4,5-bisphosphate 3-kinase catalytic subunit alpha)
- Ptpn11 (protein tyrosine phosphatase, non-receptor type 11)
- Ptpn6 (protein tyrosine phosphatase, non-receptor type 6)
- Rhoh (ras homolog family member H)
- Serpinf1 (serine (or cysteine) peptidase inhibitor, clade F, member 1)
- Tgfb1 (transforming growth factor, beta 1)
- Tlr2 (toll-like receptor 2)
- Tlr3 (toll-like receptor 3)
- Tlr4 (toll-like receptor 4)
- Tlr7 (toll-like receptor 7)
- Tlr8 (toll-like receptor 8)
- Tlr9 (toll-like receptor 9)
- Tmc6 (transmembrane channel-like gene family 6)
- Tmc8 (transmembrane channel-like gene family 8)
- Tmem207 (transmembrane protein 207)
- Tnf (tumor necrosis factor)
- Tnfrsf18 (tumor necrosis factor receptor superfamily, member 18)
- Wnt10a (WNT family member 10A)

Disease: skin benign neoplasm
A benign proliferation in the skin.
Identifier: DOID:3165
Synonyms: benign neoplasm of skin; benign tumor of skin
Parent terms: is a integumentary system benign neoplasm; is a Skin Neoplasms
Child terms with annotated genes: eyelid benign neoplasm (1); epidermal appendage tumor (1); skin hemangioma (1); hair follicle neoplasm (2); sebaceous gland neoplasm (4); seborrheic keratosis (2); Benign Skin Neoplasms, Epithelial (45)
